# X-linked spermatogenic failure 7

Organism: Homo sapiens
Source: Rat Genome Database disease ontology annotations
Evidence codes: IAGP association of genotype and phenotype

A spermatogenic failure characterized by sperm with insufficient individualization, excessive residual cytoplasm, acrosome defects, and abnormalities of the head and flagella, resulting in significantly reduced sperm concentration and progressive motility, that has material basis in hemizygous mutation in the CT55 gene on chromosome Xq26.3.

Genes annotated directly (1):
- CT55 (cancer/testis antigen 55): IAGP from ClinVar; IAGP from OMIM

Identifier: DOID:0070598
Synonyms: SPGFX7
Parent terms: is a X-linked recessive disease; is a spermatogenic failure
